Organism: Homo sapiens
Source: miEAA, NPInter mature

microRNAs (53):
- hsa-miR-125b-5p
- hsa-miR-129-2-3p
- hsa-miR-1302
- hsa-miR-130b-3p
- hsa-miR-138-2-3p
- hsa-miR-142-3p
- hsa-miR-182-3p
- hsa-miR-188-3p
- hsa-miR-18b-3p
- hsa-miR-194-5p
- hsa-miR-196a-3p
- hsa-miR-203a-3p
- hsa-miR-205-3p
- hsa-miR-301a-3p
- hsa-miR-301b-3p
- hsa-miR-3117-3p
- hsa-miR-3120-3p
- hsa-miR-3163
- hsa-miR-3169
- hsa-miR-329-3p
- hsa-miR-331-3p
- hsa-miR-33a-3p
- hsa-miR-340-3p
- hsa-miR-361-3p
- hsa-miR-362-3p
- hsa-miR-365a-3p
- hsa-miR-367-3p
- hsa-miR-384
- hsa-miR-411-3p
- hsa-miR-4273
- hsa-miR-4298
- hsa-miR-4299
- hsa-miR-450b-3p
- hsa-miR-454-3p
- hsa-miR-488-3p
- hsa-miR-548a-5p
- hsa-miR-548b-3p
- hsa-miR-548c-3p
- hsa-miR-548d-3p
- hsa-miR-548h-5p
- hsa-miR-548i
- hsa-miR-548j-5p
- hsa-miR-548k
- hsa-miR-548l
- hsa-miR-548q
- hsa-miR-548w
- hsa-miR-559
- hsa-miR-576-3p
- hsa-miR-590-3p
- hsa-miR-603
- hsa-miR-612
- hsa-miR-645
- hsa-miR-744-3p

microRNA set: ZNF483
